# van Maldergem syndrome

Organism: Homo sapiens
Source: GenCC gene-disease validity submissions

Genes (2):
- DCHS1 (dachsous cadherin-related 1): moderate (autosomal recessive, ClinGen) PMID:24056717 PMID:29046692; supportive (autosomal recessive, Orphanet) PMID:24056717
- FAT4 (FAT atypical cadherin 4): supportive (autosomal recessive, Orphanet) PMID:24056717

Identifier: MONDO:0017813
